microRNA set: nucleotide binding
Species: Mus musculus
Database: miEAA, miRPathDB GO Molecular function mature

microRNAs (2):
- mmu-miR-151-5p
- mmu-miR-1948-3p
